Organism: Homo sapiens
Source: miEAA, miRPathDB GO Biological process mature

microRNAs (10):
hsa-miR-4720-3p, hsa-miR-101-3p, hsa-miR-1178-5p, hsa-miR-625-5p, hsa-miR-146a-5p, hsa-miR-4804-3p, hsa-miR-29a-3p, hsa-miR-448, hsa-miR-543, hsa-miR-27a-3p

microRNA set: regulation of mammary gland epithelial cell proliferation
